resistance to chemicals: decreased (nortriptyline)
Saccharomyces cerevisiae S288C, Saccharomyces Genome Database phenotype annotations

Parent terms: is a resistance to chemicals: decreased

Genes whose perturbation gives this phenotype (7):
- BUR2 (Bur2p): null, classical genetics, increased sensitivity to treatment with nortriptyline at the MIC75 concentration where 310 μM is the PMID:28087837
- NGG1 (histone acetyltransferase NGG1): null, classical genetics, increased sensitivity to treatment with nortriptyline at the MIC75 concentration where 310 μM is the PMID:28087837
- PAF1 (Paf1p): null, classical genetics, increased sensitivity to treatment with nortriptyline at the MIC75 concentration where 310 μM is the PMID:28087837
- PAT1 (deadenylation-dependent mRNA-decapping factor PAT1): null, classical genetics, increased sensitivity to treatment with nortriptyline at the MIC50 concentration where 310 μM is the PMID:28087837
- RDS1 (Rds1p): null, classical genetics, increased sensitivity to treatment with nortriptyline at the MIC75 concentration where 310 μM is the PMID:28087837
- RIM101 (alkaline-responsive transcriptional regulator RIM101): null, classical genetics, increased sensitivity to treatment with nortriptyline at the MIC75 concentration where 310 μM is the PMID:28087837
- SPT20 (Spt20p): null, classical genetics, increased sensitivity to treatment with nortriptyline at the MIC50 concentration where 310 μM is the PMID:28087837
